HIC1 (HIC ZBTB transcriptional repressor 1)
Homo sapiens, ChEA3 tissue library, prostate

Content: genes co-expressed with the factor in samples of this tissue

Co-expressed genes (300):
TNS1, ZNF423, SETBP1, MYO15B, CRISPLD2, COL4A4, NR4A1, CACNA1C, SMG6, PCSK7, SYNE1, SORBS1, PHLDB1, BOC, NFASC, COL4A3, TRANK1, PPP1R12B, STARD9, ACACB, PIEZO2, CGNL1, CSRP1, CIITA, KLF2,
FOS, KIAA1755, MYO1F, PTGIS, ELN, ADCY5, SVIL, ADAM33, COL14A1, LRP1, IRAG1, TPCN2, SYNPO2, SMTN, MEIS1, MIDEAS, SPEG, NHSL2, ACAP1, ZFP36, MYOCD, AKNA, MYH11, TTLL3, ARHGEF17,
MYLK, SLC27A1, PLEKHO2, LDLRAD4, SNED1, EGR1, FOSB, CRY2, DAAM2, MAP1A, LTBP3, LTBP4, FMNL3, EGR3, GPRASP1, PLEKHM1P1, TACC2, C2CD3, SLC2A3, KMT2D, RBPMS, ENOSF1, ADGRA2, COL16A1, LDB3,
SOCS3, PER1, CREBBP, SNRNP70, TRIM56, LENG8, DENND2B, PLEKHG2, DACT1, ZBTB4, KLHL29, EVC, LARGE1, TNS2, METTL21A, UBAP1L, C15orf40, PIGL, RBFOX3, FAT4, MLLT6, AOPEP, DNHD1, ARID1B, TPM1,
BTG2, SLC8A1, TAGLN, WFDC1, PDGFRB, FBN1, FRMD4A, TNRC6C, KANK2, IQCN, NKD1, VSTM4, POLR2J3, TRAPPC12, TEP1, CSPG4P12, SLC22A20P, HIF3A, ZNF516, ITGA5, MEF2D, PHYKPL, NPIPB4, COL27A1, GTF2IRD2,
RP11-192H23.4, EZH1, BBS5, ARHGEF40, PARVA, PBX1, PNPLA7, MAML2, JUNB, EHBP1L1, SLC12A4, ACCS, ZZEF1, SHROOM4, ITIH5, TNXB, EMILIN1, BNC2, KSR1, DMD, HDAC4, MLYCD, PER2, FBLN1, CFLAR,
ZEB2, EFCAB12, CARINH, JPH2, TCF4, NLRP1, CDHR5, ZNF331, ITGA1, RREB1, ATXN1, ECHDC2, MECP2, TCF7, PKD1, WTIP, NRIP2, IL10RA, ZNF532, ITGA7, DMWD, FOSL2, DUSP1, SSC5D, EGR2,
MACF1, CLIP3, AKAP13, RIN3, ASPG, ANO7, TSSC2, ABCA8, CUX2, NCOR2, PREX2, KDM4B, LCAT, SHANK3, ITGA11, FAIM2, VPS53, TMEM106A, JUN, DIP2C-AS1, LAMA4, PALLD, MNT, RILPL2, NUTM2D,
CACNA1H, ADRA1A, PCDH10, RP11-216M21.1, IGFBP5, GTF2IRD2B, RP11-188C12.2, IGSF9B, KLC1, ACSF3, PODN, RAPGEF3, ZNF469, CICP14, ITPKB, AP000347.2, MCF2L, AC009060.1, CD93, RP11-452D2.2, TNRC18, FOXF1, ZSCAN18, ACOT11, FGFR1,
HSPB6, KCNMB1, CNN1, CRACR2A, LRCH3, CCDC80, TACC1, ESR1, SPDYE16, FLCN, CHST12, EEF2K, NCKAP5L, VMAC, JUND, COL4A2, COL6A3, ZNF875, TSHZ3, AC010970.2, AHNAK, TSPOAP1, PNMA8B, NUTM2G, SH3PXD2A,
SYNE3, ITGAX, TIMP3, ANKRD44, CLEC16A, SORBS2, MAGI2, SMG1P7, THSD4, STAG3, CBX7, RORA, GLB1L3, PKD1P6, MLXIP, AL136097.1, GOLGA8N, SYTL4, PDZRN3, KANSL1, MZF1, MGRN1, JPH4, GPR17, GALNT16,
ZNF814, REV3L, PRKCB, PEAK1, ZCCHC24, SRRM2, PLIN4, HECTD4, TMEM63A, HYDIN2, CCN2, EXD3, TSHZ2, ADAMTS4, SAMD4B, CCDC57, EVL, ANKS3, FP325331.1, MAU2, IGF1, CRTC3, RUNX1T1, DLC1, SETD1B
